Pathway: Gemcitabine Metabolism Pathway
Species: Rattus norvegicus
Database: PathWhiz, Enrichment Map gene sets
Identifier: PW000579
Note: members projected from human orthologs

Genes (11):
- Cmpk1 (cytidine/uridine monophosphate kinase 1)
- Ctps1 (CTP synthase 1)
- Dck (deoxycytidine kinase)
- Dctd (dCMP deaminase)
- Nme1 (NME/NM23 nucleoside diphosphate kinase 1)
- Rrm2 (ribonucleotide reductase regulatory subunit M2)
- Rrm2b (ribonucleotide reductase regulatory TP53 inducible subunit M2B)
- Slc28a1 (solute carrier family 28 member 1)
- Slc28a3 (solute carrier family 28 member 3)
- Slc29a1 (solute carrier family 29 member 1)
- Tyms (thymidylate synthetase)
